# respiratory growth: decreased rate (part 3 of 3)

Organism: Saccharomyces cerevisiae S288C
Source: Saccharomyces Genome Database phenotype annotations

Growth while utilizing a nonfermentable carbon source.

Genes whose perturbation gives this phenotype, continued:
- RAD2 (ssDNA endodeoxyribonuclease RAD2): null, classical genetics, nonfermentable carbon source, null mutant grows at a slower rate than wt cells on media containing 3.7% lactate; rad2 rad26 double PMID:12110180
- RAD26: null, classical genetics, nonfermentable carbon source, null mutant grows at a slower rate than wt cells on media containing 3.7% lactate; rad26 rad2 double PMID:12110180
- RAD6: null, systematic mutation set, glycerol carbon source PMID:11907266
- RAV1: null, homozygous diploid, competitive growth, glycerol, ethanol, lactate medium PMID:12134146
- RAV2: null, systematic mutation set, glycerol carbon source PMID:11907266
- RCF1 (respiratory supercomplex assembly factor RCF1): null, homozygous diploid, competitive growth, glycerol, ethanol, lactate medium PMID:12134146
- RCF2: null, homozygous diploid, competitive growth, glycerol, ethanol, lactate medium PMID:12134146
- REF2: null, homozygous diploid, competitive growth, glycerol, ethanol, lactate medium PMID:12134146
- REX2: null, classical genetics, nonfermentable carbon source | reduced temperature (14°C) PMID:9933355; null, homozygous diploid, competitive growth, glycerol, ethanol, lactate medium PMID:12134146
- RGL1: null, homozygous diploid, competitive growth, glycerol, ethanol, lactate medium PMID:12134146
- RIB1: null, homozygous diploid, competitive growth, glycerol, ethanol, lactate medium PMID:12134146
- RIM1: null, homozygous diploid, competitive growth, glycerol, ethanol, lactate medium PMID:12134146
- RIM9: null, homozygous diploid, competitive growth, glycerol, ethanol, lactate medium PMID:12134146
- RIP1: null, homozygous diploid, competitive growth, glycerol, ethanol, lactate medium PMID:12134146
- RMD9: null, homozygous diploid, competitive growth, glycerol, ethanol, lactate medium PMID:12134146; null, large-scale survey, nonfermentable carbon source (2% glycerol) PMID:19300474
- RMI1: null, systematic mutation set, glycerol carbon source PMID:11907266
- RML2: null, homozygous diploid, competitive growth, glycerol, ethanol, lactate medium PMID:12134146; null, large-scale survey, nonfermentable carbon source (2% glycerol) PMID:19300474
- RMR1: null, homozygous diploid, competitive growth, glycerol, ethanol, lactate medium PMID:12134146
- RNR4: null, homozygous diploid, competitive growth, glycerol, ethanol, lactate medium PMID:12134146
- RPE1: null, systematic mutation set, glycerol carbon source PMID:11907266; null, homozygous diploid, competitive growth, glycerol, ethanol, lactate medium PMID:12134146
- RPL1B: null, homozygous diploid, competitive growth, glycerol, ethanol, lactate medium PMID:12134146; null, classical genetics, YPGly | permissive temperature (30°C) PMID:29118025
- RPL21A: null, systematic mutation set, glycerol carbon source PMID:11907266
- RPL2B: null, classical genetics, YPGly | permissive temperature (30°C) PMID:29118025
- RPL9B: null, systematic mutation set, glycerol carbon source PMID:11907266
- RPO41: null, homozygous diploid, competitive growth, glycerol, ethanol, lactate medium PMID:12134146; reduction of function, classical genetics, glycerol carbon source PMID:16782871
- RPS26B: null, classical genetics, YPGly | permissive temperature (30°C) PMID:29118025
- RRF1: null, homozygous diploid, competitive growth, glycerol, ethanol, lactate medium PMID:12134146
- RRG1: null, homozygous diploid, competitive growth, glycerol, ethanol, lactate medium PMID:12134146
- RRG7: null, homozygous diploid, competitive growth, glycerol, ethanol, lactate medium PMID:12134146
- RRG8: null, homozygous diploid, competitive growth, glycerol, ethanol, lactate medium PMID:12134146
- RSM18: null, homozygous diploid, competitive growth, glycerol, ethanol, lactate medium PMID:12134146
- RSM19: null, homozygous diploid, competitive growth, glycerol, ethanol, lactate medium PMID:12134146
- RSM22: null, homozygous diploid, competitive growth, glycerol, ethanol, lactate medium PMID:12134146
- RSM23: null, homozygous diploid, competitive growth, glycerol, ethanol, lactate medium PMID:12134146
- RSM24: null, homozygous diploid, competitive growth, glycerol, ethanol, lactate medium PMID:12134146
- RSM25: null, homozygous diploid, competitive growth, glycerol, ethanol, lactate medium PMID:12134146
- RSM27: null, homozygous diploid, competitive growth, glycerol, ethanol, lactate medium PMID:12134146
- RSM28: null, homozygous diploid, competitive growth, glycerol, ethanol, lactate medium PMID:12134146
- RSM7: null, homozygous diploid, competitive growth, glycerol, ethanol, lactate medium PMID:12134146
- RTC6: null, systematic mutation set, glycerol carbon source PMID:11907266; null, homozygous diploid, competitive growth, glycerol, ethanol, lactate medium PMID:12134146
- RTS1 (protein phosphatase 2A regulatory subunit RTS1): null, homozygous diploid, competitive growth, glycerol, ethanol, lactate medium PMID:12134146
- RUD3: null, large-scale survey, nonfermentable carbon source (2% glycerol) PMID:19300474
- RVS161: null, homozygous diploid, competitive growth, glycerol, ethanol, lactate medium PMID:12134146
- RVS167: null, homozygous diploid, competitive growth, glycerol, ethanol, lactate medium PMID:12134146
- SAC6: null, homozygous diploid, competitive growth, glycerol, ethanol, lactate medium PMID:12134146; null, large-scale survey, nonfermentable carbon source (2% glycerol) PMID:19300474
- SAP30 (Sap30p): null, homozygous diploid, competitive growth, glycerol, ethanol, lactate medium PMID:12134146
- SCO1: null, homozygous diploid, competitive growth, glycerol, ethanol, lactate medium PMID:12134146
- SDH1: reduction of function, classical genetics, nonfermentable carbon source (YEP-2% glycerol) PMID:197391; null, homozygous diploid, competitive growth, glycerol, ethanol, lactate medium PMID:12134146; null, classical genetics, rich medium containing glycerol as sole carbon source PMID:16232921
- SDH2: null, homozygous diploid, competitive growth, glycerol, ethanol, lactate medium PMID:12134146; null, classical genetics, rich medium containing glycerol as sole carbon source PMID:16232921
- SDH3: null, classical genetics, rich medium containing glycerol as sole carbon source PMID:16232921
- SDH4: null, systematic mutation set, glycerol carbon source PMID:11907266; null, homozygous diploid, competitive growth, glycerol, ethanol, lactate medium PMID:12134146; null, classical genetics, rich medium containing glycerol as sole carbon source PMID:16232921
- SDH5: null, homozygous diploid, competitive growth, glycerol, ethanol, lactate medium PMID:12134146; null, large-scale survey, nonfermentable carbon source (2% glycerol) PMID:19300474
- SDH7: null, homozygous diploid, competitive growth, glycerol, ethanol, lactate medium PMID:12134146
- SDH8: null, homozygous diploid, competitive growth, glycerol, ethanol, lactate medium PMID:12134146; null, large-scale survey, nonfermentable carbon source (2% glycerol) PMID:19300474
- SDH9: null, classical genetics, rich medium containing glycerol as sole carbon source PMID:16232921
- SEC22 (SNAP receptor SEC22): null, homozygous diploid, competitive growth, glycerol, ethanol, lactate medium PMID:12134146; null, large-scale survey, nonfermentable carbon source (2% glycerol) PMID:19300474
- SEC66: null, large-scale survey, nonfermentable carbon source (2% glycerol) PMID:19300474
- SGO1: null, systematic mutation set, glycerol carbon source PMID:11907266
- SHE9: null, homozygous diploid, competitive growth, glycerol, ethanol, lactate medium PMID:12134146
- SHP1: null, systematic mutation set, glycerol carbon source PMID:11907266
- SHY1: null, homozygous diploid, competitive growth, glycerol, ethanol, lactate medium PMID:12134146; null, classical genetics PMID:17882259
- SIT4: null, systematic mutation set, glycerol carbon source PMID:11907266
- SLA1: null, homozygous diploid, competitive growth, glycerol, ethanol, lactate medium PMID:12134146
- SLM3: null, homozygous diploid, competitive growth, glycerol, ethanol, lactate medium PMID:12134146
- SLM5: null, homozygous diploid, competitive growth, glycerol, ethanol, lactate medium PMID:12134146
- SLS1: null, homozygous diploid, competitive growth, glycerol, ethanol, lactate medium PMID:12134146
- SMI1: null, homozygous diploid, competitive growth, glycerol, ethanol, lactate medium PMID:12134146
- SNF1: null, homozygous diploid, competitive growth, glycerol, ethanol, lactate medium PMID:12134146
- SNF2: null, homozygous diploid, competitive growth, glycerol, ethanol, lactate medium PMID:12134146
- SNF4: null, homozygous diploid, competitive growth, glycerol, ethanol, lactate medium PMID:12134146
- SNF5: null, homozygous diploid, competitive growth, glycerol, ethanol, lactate medium PMID:12134146
- SNF6: null, homozygous diploid, competitive growth, glycerol, ethanol, lactate medium PMID:12134146
- SNF7 (ESCRT-III subunit protein SNF7): null, homozygous diploid, competitive growth, glycerol, ethanol, lactate medium PMID:12134146
- SNF8: null, homozygous diploid, competitive growth, glycerol, ethanol, lactate medium PMID:12134146
- SOD2: null, homozygous diploid, competitive growth, glycerol, ethanol, lactate medium PMID:12134146
- SOV1: null, homozygous diploid, competitive growth, glycerol, ethanol, lactate medium PMID:12134146
- SPS2: null, homozygous diploid, competitive growth, glycerol, ethanol, lactate medium PMID:12134146
- SRB2: null, systematic mutation set, glycerol carbon source PMID:11907266
- SRB8: null, homozygous diploid, competitive growth, glycerol, ethanol, lactate medium PMID:12134146
- SSC1: null, heterozygous diploid PMID:27346163
- SSD1: null, homozygous diploid, competitive growth, glycerol, ethanol, lactate medium PMID:12134146
- SSN3: null, homozygous diploid, competitive growth, glycerol, ethanol, lactate medium PMID:12134146
- SSQ1: null, homozygous diploid, competitive growth, glycerol, ethanol, lactate medium PMID:12134146
- STP22: null, homozygous diploid, competitive growth, glycerol, ethanol, lactate medium PMID:12134146
- STV1: null, systematic mutation set, glycerol carbon source PMID:11907266; null, homozygous diploid, competitive growth, glycerol, ethanol, lactate medium PMID:12134146
- SUV3: null, homozygous diploid, competitive growth, glycerol, ethanol, lactate medium PMID:12134146
- SWI3: null, homozygous diploid, competitive growth, glycerol, ethanol, lactate medium PMID:12134146
- SWI6: null, homozygous diploid, competitive growth, glycerol, ethanol, lactate medium PMID:12134146
- SWS2: null, homozygous diploid, competitive growth, glycerol, ethanol, lactate medium PMID:12134146
- SYS1: null, homozygous diploid, competitive growth, glycerol, ethanol, lactate medium PMID:12134146
- TCM62: null, homozygous diploid, competitive growth, glycerol, ethanol, lactate medium PMID:12134146
- TDA3: null, homozygous diploid, competitive growth, glycerol, ethanol, lactate medium PMID:12134146
- tH(GUG)Q: reduction of function, classical genetics, nonfermentable carbon source (glycerol) PMID:16777356
- THO2: null, systematic mutation set, glycerol carbon source PMID:11907266
- THR1: null, homozygous diploid, competitive growth, glycerol, ethanol, lactate medium PMID:12134146
- THR4: null, systematic mutation set, glycerol carbon source PMID:11907266
- TIM11: null, classical genetics, nonfermentable carbon source (lactate liquid medium), mitochondrial membrane potential is reduced PMID:16551625
- TIM18: null, classical genetics PMID:10637294; null, classical genetics PMID:10648604
- TIS11: gain of function, classical genetics, non-fermentable carbon source, significant increase in doubling time on glycerol-containing media PMID:38165801
- TOM20 (TOM complex receptor protein TOM20): reduction of function, classical genetics, growth rate half that of wild type PMID:8635455
- TOM22: reduction of function, classical genetics, nonfermentable carbon source | elevated temperature (37°C) PMID:9343421
- TOM40: conditional, classical genetics, nonfermentable carbon source (glycerol) PMID:12743032
- TOM5: null, homozygous diploid, competitive growth, glycerol, ethanol, lactate medium PMID:12134146; null, large-scale survey, nonfermentable carbon source (2% glycerol) PMID:19300474
- TOM6: null, classical genetics, nonfermentable carbon source (YPG) | elevated temperature (3 PMID:7565772; null, classical genetics, nonfermentable carbon source (YPG (3% glycerol)) | elevated  PMID:8641278
- TOM7: null, classical genetics, nonfermentable carbon source (YPG (3% glycerol)) | elevated  PMID:8641278
- TOM70 (protein channel TOM70): null, classical genetics, nonfermentable carbon source (YPG) | elevated temperature (3 PMID:7565772; null, classical genetics, nonfermentable carbon source (YPG (3% glycerol)) | elevated  PMID:8641278
- TOM71: null, classical genetics, glycerol-containing medium (YPEG) | elevated temperature (37 PMID:8663394
- TOS3: null, classical genetics, YEP medium containing glycerol and ethanol, 3.5 hr doubling time versus 2.8 hours for wild type cells; final cell density also lower In mutant c PMID:15879520
- TPM1: null, large-scale survey, nonfermentable carbon source (2% glycerol) PMID:19300474
- TRM1: null, homozygous diploid, competitive growth, glycerol, ethanol, lactate medium PMID:12134146
- TUF1: null, homozygous diploid, competitive growth, glycerol, ethanol, lactate medium PMID:12134146; null, large-scale survey, nonfermentable carbon source (2% glycerol) PMID:19300474
- TUS1: null, homozygous diploid, competitive growth, glycerol, ethanol, lactate medium PMID:12134146
- UBA3: null, systematic mutation set, glycerol carbon source PMID:11907266; null, homozygous diploid, competitive growth, glycerol, ethanol, lactate medium PMID:12134146
- UBC11: null, homozygous diploid, competitive growth, glycerol, ethanol, lactate medium PMID:12134146
- UBP13: null, large-scale survey, nonfermentable carbon source (2% glycerol) PMID:19300474
- UBP16: null, large-scale survey, nonfermentable carbon source (2% glycerol) PMID:19300474
- UBX4: null, large-scale survey, nonfermentable carbon source (2% glycerol) PMID:19300474
- UPS2: null, homozygous diploid, competitive growth, glycerol, ethanol, lactate medium PMID:12134146
- UTH1: null, homozygous diploid, competitive growth, glycerol, ethanol, lactate medium PMID:12134146
- VMA1: null, homozygous diploid, competitive growth, glycerol, ethanol, lactate medium PMID:12134146
- VMA10: null, homozygous diploid, competitive growth, glycerol, ethanol, lactate medium PMID:12134146
- VMA11: null, homozygous diploid, competitive growth, glycerol, ethanol, lactate medium PMID:12134146
- VMA13: null, homozygous diploid, competitive growth, glycerol, ethanol, lactate medium PMID:12134146
- VMA16 (H(+)-transporting V0 sector ATPase subunit c''): null, systematic mutation set, glycerol carbon source PMID:11907266; null, homozygous diploid, competitive growth, glycerol, ethanol, lactate medium PMID:12134146
- VMA2: null, homozygous diploid, competitive growth, glycerol, ethanol, lactate medium PMID:12134146
- VMA21: null, homozygous diploid, competitive growth, glycerol, ethanol, lactate medium PMID:12134146
- VMA3: null, homozygous diploid, competitive growth, glycerol, ethanol, lactate medium PMID:12134146
- VMA4: null, homozygous diploid, competitive growth, glycerol, ethanol, lactate medium PMID:12134146
- VMA5 (H(+)-transporting V1 sector ATPase subunit C): null, homozygous diploid, competitive growth, glycerol, ethanol, lactate medium PMID:12134146
- VMA6: null, homozygous diploid, competitive growth, glycerol, ethanol, lactate medium PMID:12134146
- VMA7: null, systematic mutation set, glycerol carbon source PMID:11907266
- VMA8: null, homozygous diploid, competitive growth, glycerol, ethanol, lactate medium PMID:12134146
- VPH2: null, homozygous diploid, competitive growth, glycerol, ethanol, lactate medium PMID:12134146
- VPS1: null, homozygous diploid, competitive growth, glycerol, ethanol, lactate medium PMID:12134146
- VPS16: null, homozygous diploid, competitive growth, glycerol, ethanol, lactate medium PMID:12134146
- VPS20: null, homozygous diploid, competitive growth, glycerol, ethanol, lactate medium PMID:12134146
- VPS24: null, homozygous diploid, competitive growth, glycerol, ethanol, lactate medium PMID:12134146
- VPS25: null, homozygous diploid, competitive growth, glycerol, ethanol, lactate medium PMID:12134146
- VPS27: null, homozygous diploid, competitive growth, glycerol, ethanol, lactate medium PMID:12134146
- VPS28: null, homozygous diploid, competitive growth, glycerol, ethanol, lactate medium PMID:12134146
- VPS3: null, homozygous diploid, competitive growth, glycerol, ethanol, lactate medium PMID:12134146
- VPS30: null, classical genetics, glycerol/ethanol PMID:17404498
- VPS33: null, homozygous diploid, competitive growth, glycerol, ethanol, lactate medium PMID:12134146
- VPS36 (ESCRT-II subunit protein VPS36): null, homozygous diploid, competitive growth, glycerol, ethanol, lactate medium PMID:12134146
- VPS4: null, homozygous diploid, competitive growth, glycerol, ethanol, lactate medium PMID:12134146
- VPS45: null, systematic mutation set, glycerol carbon source PMID:11907266; null, homozygous diploid, competitive growth, glycerol, ethanol, lactate medium PMID:12134146
- VPS52 (Vps52p): null, homozygous diploid, competitive growth, glycerol, ethanol, lactate medium PMID:12134146
- VPS53: null, homozygous diploid, competitive growth, glycerol, ethanol, lactate medium PMID:12134146
- VPS61: null, homozygous diploid, competitive growth, glycerol, ethanol, lactate medium PMID:12134146
- YBL100C: null, homozygous diploid, competitive growth, glycerol, ethanol, lactate medium PMID:12134146
- YCL007C: null, homozygous diploid, competitive growth, glycerol, ethanol, lactate medium PMID:12134146
- YDJ1: null, homozygous diploid, competitive growth, glycerol, ethanol, lactate medium PMID:12134146
- YDL032W: null, homozygous diploid, competitive growth, glycerol, ethanol, lactate medium PMID:12134146
- YDL068W: null, homozygous diploid, competitive growth, glycerol, ethanol, lactate medium PMID:12134146
- YDL118W: null, homozygous diploid, competitive growth, glycerol, ethanol, lactate medium PMID:12134146
- YDR114C: null, homozygous diploid, competitive growth, glycerol, ethanol, lactate medium PMID:12134146
- YDR230W: null, homozygous diploid, competitive growth, glycerol, ethanol, lactate medium PMID:12134146
- YDR269C: null, systematic mutation set, glycerol carbon source PMID:11907266; null, homozygous diploid, competitive growth, glycerol, ethanol, lactate medium PMID:12134146
- YDR271C: null, systematic mutation set, glycerol carbon source PMID:11907266; null, homozygous diploid, competitive growth, glycerol, ethanol, lactate medium PMID:12134146
- YDR455C: null, homozygous diploid, competitive growth, glycerol, ethanol, lactate medium PMID:12134146
- YDR509W: null, homozygous diploid, competitive growth, glycerol, ethanol, lactate medium PMID:12134146
- YFH1: reduction of function, classical genetics PMID:9241271; overexpression, classical genetics, 2% glycerol PMID:19460301
- YGL218W: null, homozygous diploid, competitive growth, glycerol, ethanol, lactate medium PMID:12134146
- YGR219W: null, homozygous diploid, competitive growth, glycerol, ethanol, lactate medium PMID:12134146
- YHL005C (uncharacterized protein): null, homozygous diploid, competitive growth, glycerol, ethanol, lactate medium PMID:12134146
- YIM2: null, homozygous diploid, competitive growth, glycerol, ethanol, lactate medium PMID:12134146
- YJL022W: null, homozygous diploid, competitive growth, glycerol, ethanol, lactate medium PMID:12134146
- YJL175W: null, homozygous diploid, competitive growth, glycerol, ethanol, lactate medium PMID:12134146
- YJL193W: null, homozygous diploid, competitive growth, glycerol, ethanol, lactate medium PMID:12134146
- YJR018W: null, homozygous diploid, competitive growth, glycerol, ethanol, lactate medium PMID:12134146
- YJR079W: null, homozygous diploid, competitive growth, glycerol, ethanol, lactate medium PMID:12134146
- YKL118W: null, homozygous diploid, competitive growth, glycerol, ethanol, lactate medium PMID:12134146
- YKL169C: null, homozygous diploid, competitive growth, glycerol, ethanol, lactate medium PMID:12134146
- YLR202C: null, homozygous diploid, competitive growth, glycerol, ethanol, lactate medium PMID:12134146
- YLR232W: null, homozygous diploid, competitive growth, glycerol, ethanol, lactate medium PMID:12134146
- YLR235C: null, homozygous diploid, competitive growth, glycerol, ethanol, lactate medium PMID:12134146
- YLR294C: null, homozygous diploid, competitive growth, glycerol, ethanol, lactate medium PMID:12134146
- YLR358C: null, systematic mutation set, glycerol carbon source PMID:11907266
- YME1: null, classical genetics, non-fermentable carbon source, exhibits a decreased respiratory growth rate with a doubling time of ~2.8 hours compared to 1.6 hour PMID:36430179
- YML012C-A: null, homozygous diploid, competitive growth, glycerol, ethanol, lactate medium PMID:12134146
- YML089C: null, homozygous diploid, competitive growth, glycerol, ethanol, lactate medium PMID:12134146
- YML090W: null, systematic mutation set, glycerol carbon source PMID:11907266; null, homozygous diploid, competitive growth, glycerol, ethanol, lactate medium PMID:12134146
- YMR031W-A: null, homozygous diploid, competitive growth, glycerol, ethanol, lactate medium PMID:12134146
- YMR245W: null, homozygous diploid, competitive growth, glycerol, ethanol, lactate medium PMID:12134146
- YNL120C: null, systematic mutation set, glycerol carbon source PMID:11907266
- YNL170W: null, homozygous diploid, competitive growth, glycerol, ethanol, lactate medium PMID:12134146
- YNL184C (uncharacterized protein): null, homozygous diploid, competitive growth, glycerol, ethanol, lactate medium PMID:12134146
- YNL296W: null, systematic mutation set, glycerol carbon source PMID:11907266
- YNR025C: null, homozygous diploid, competitive growth, glycerol, ethanol, lactate medium PMID:12134146
- YNR042W: null, homozygous diploid, competitive growth, glycerol, ethanol, lactate medium PMID:12134146
- YOL050C: null, homozygous diploid, competitive growth, glycerol, ethanol, lactate medium PMID:12134146
- YOR199W: null, homozygous diploid, competitive growth, glycerol, ethanol, lactate medium PMID:12134146
- YOR200W: null, homozygous diploid, competitive growth, glycerol, ethanol, lactate medium PMID:12134146
- YOR331C: null, homozygous diploid, competitive growth, glycerol, ethanol, lactate medium PMID:12134146
- YOR333C: null, homozygous diploid, competitive growth, glycerol, ethanol, lactate medium PMID:12134146
- YPR099C: null, homozygous diploid, competitive growth, glycerol, ethanol, lactate medium PMID:12134146
- YPR123C: null, homozygous diploid, competitive growth, glycerol, ethanol, lactate medium PMID:12134146
- YPR146C: null, homozygous diploid, competitive growth, glycerol, ethanol, lactate medium PMID:12134146
- YPR197C: null, homozygous diploid, competitive growth, glycerol, ethanol, lactate medium PMID:12134146
- YPT6: null, homozygous diploid, competitive growth, glycerol, ethanol, lactate medium PMID:12134146
- YTA12: null, homozygous diploid, competitive growth, glycerol, ethanol, lactate medium PMID:12134146
- YTP1: null, homozygous diploid, competitive growth, glycerol, ethanol, lactate medium PMID:12134146

Further genes annotated to more specific terms (40):
AYR1, BCK1, CAT5, CCR4, COA6, COB, CTR9, DEP1, GCS1, GUF1, GVP36, IRC8, ISF1, MAK10, MDM36, NDE1, OPI1, PAF1, PET123, PET20, PHO92, PLC1, PSP2, RPB9, RRG9,
RTF1, SED1, SIM1, SLT2, SPT7, SRB5, TIM10, TIM9, TPO5, TRA1, tT(UAG)Q2, VAS1, YBL062W, YCK3, YDR203W

Child terms with annotated genes: respiratory growth: decreased rate (glycerol) (23); respiratory growth: decreased rate (ethanol | glycerol) (145); respiratory growth: decreased rate (ethanol) (5); respiratory growth: decreased rate (acetate) (1); respiratory growth: decreased rate (lactate) (2); respiratory growth: decreased rate (sodium acetate) (1); respiratory growth: decreased rate (sodium lactate) (1); respiratory growth: decreased rate (sodium pyruvate) (1)
